Organism: Homo sapiens
Source: Harmonizome dataset Pathway Commons Protein-Protein Interactions
Set type: interacting protein
Association: protein-protein associations from low-throughput or high-throughput protein-protein interaction data
Measurement: association by data aggregation

Genes (1):
THBS2

Gene list: THBS3
thrombospondin 3. The protein encoded by this gene belongs to the thrombospondin family. Thrombospondin family members are adhesive glycoproteins that mediate cell-to-cell and cell-to-matrix interactions. This protein forms a pentameric molecule linked by a single disulfide bond. This gene shares a common promoter with metaxin 1. Alternate splicing results in coding and non-coding transcript variants. [provided by RefSeq, Nov 2011] (NCBI Entrez Gene Database, 7059)
Link: http://www.ncbi.nlm.nih.gov/gene/7059
